# SLK (STE20 like kinase)

Organism: Homo sapiens
Source: KEA3, PhosphoSitePlus 2021 library
Content: substrates from PhosphoSitePlus

Substrates (1):
SLK
